Organism: Homo sapiens
Source: Harmonizome dataset TargetScan Predicted Nonconserved microRNA Targets
Set type: microRNA
Association: target gene-microRNA associations predicted using nonconserved miRNA seed sequences
Measurement: association by computational motif search

Genes (261):
SF3A1, ATF7IP2, TAPT1, HEMK1, CLTC, RTN4IP1, TAF7L, COX11, SPATA7, RAPGEF6, KLB, AJUBA, LYRM2, ZNF385B, VN1R1, TNFAIP1, MED21, TBC1D20, EARS2, GPR75-ASB3, P2RX5, PRNP, LIMS1, SON, HSBP1,
PABIR3, PTPN9, TIMM8B, ALOX5, SPNS3, SMG6, H2AJ, ASB3, FAM114A2, CHRNB1, USP53, ZBTB6, PPA2, UPRT, EIF2AK1, ST3GAL4, ZBTB38, USP32, SCP2, CERS1, TREML2, PLEKHG7, GMEB1, LRTM2, GABBR1,
EIF4B, TMEM39A, ARFIP1, SENP5, ZNF346, YIF1B, F9, FAM53C, PSMA5, MYCN, RBMXL1, PRSS12, MLH3, ATM, DOK3, PAK4, IFT88, USP6, COMMD9, DLST, CRTC1, ITPR2, CRB2, TANGO2, KAZALD1,
DPY19L1, NT5M, SVEP1, SCN1A, CMBL, NF2, GPLD1, PSRC1, ADGRE5, TMEM150C, WDR7, FAM221B, PMAIP1, ANKRD54, TRIM62, PLXNA2, RGMA, NNAT, AIMP2, CCDC32, CSTF1, CYP4F8, CREBZF, AREL1, TET3,
KCTD16, LPCAT1, NFKBIE, NAA50, POLR1F, HHAT, CCDC28A, ADRA2B, CAB39, TPP1, ABCB10, ING1, PER3, MECR, KATNBL1, TCF7L2, FIBCD1, RSRC2, DNAAF4, SLC1A1, ENPP1, PIGA, CRK, ADARB1, NET1,
OAS2, MCCC1, PHLDA2, NAGA, BCL2L10, DDX43, AGTPBP1, RPL27A, GPR20, MTHFD1, ZNF710, PDCD2, IRF1, C1QBP, RPAIN, ABI2, UBN2, RNF146, GPHRA, GPHRB, RPGR, MUM1, NUDT12, RETREG2, DYRK2,
XPNPEP1, C15orf32, DEF8, R3HDM1, MRPS18B, PLAA, NOP14, NUP50, FHDC1, ZNF181, PDPR, DISC1, HECTD3, DNAJB7, RALGAPB, MORC4, FCHSD2, C6orf118, CMTM7, ARPC5, C1orf50, PXYLP1, ENAM, PYROXD1, SKA3,
JOSD1, POU2F3, PDE1A, TMPPE, PGAP1, CCDC85C, IRS2, GPR137C, GSTM3, NUDT21, FBXL5, ICOS, MARCKSL1, STEAP2, EPB41L4B, NRSN1, CCNC, SIRT7, SLC16A6, ZNF33A, COPS3, RAP1GAP2, SCYL3, MTMR12, RUSC1,
HACE1, IDE, STX3, MFN1, MYO18B, MARF1, ZBTB5, WFDC8, SEPTIN3, SYF2, GART, CST6, AKAP6, MDH2, RHAG, PSD2, CTNND2, RHOH, WSB2, SYTL5, MBLAC1, RRAS2, C5orf63, ADAP2, LUZP1,
MYLK3, ZFYVE26, ARHGEF6, ARL4C, IMMP2L, ASPHD2, TNFRSF21, CLEC10A, SS18L1, P2RY2, OPHN1, HACD2, SART3, ZNF510, COL4A3, RTF1, SLC6A12, SETD7, PGM3, CLDN19, AVPR1A, DNAJC13, SULT4A1, PLA2G4D, ASPRV1,
COX15, FAM20B, CALHM1, PEX13, PPM1F, DLG1, UBA52, NF1, TTC9, LVRN, ZDBF2

Gene set: hsa-miR-193b
Link: http://www.targetscan.org/cgi-bin/targetscan/vert_70/targetscan.cgi?mirg=hsa-miR-193b
